Organism: Homo sapiens
Source: Harmonizome dataset GeneRIF Biological Term Annotations
Set type: biological term
Association: gene-biological term associations from literature-supported statements describing functions of genes
Measurement: association by literature curation

Genes (130):
ABCC2, ABCC4, ABCG2, ADA, ADH1B, AKT1, ALDH2, AMH, APOE, APP, ARL2, ATAD5, ATG16L1, BACE1, BASP1, BAX, BCL2, BCL2L1, BCL2L11, BID, BNIP3L, BPI, CASP3, CASP8, CCNF,
CD163, CD40, CD47, CD59, CD80, CDKN1B, CDKN2A, CES1, CFTR, CHEK1, CLCN1, CST3, CTLA4, CTSK, CXCL12, CYP27A1, CYP2C19, CYP2C8, CYP3A4, DPYD, DSP, EGR1, EPM2A, F13A1, F13B,
F7, FAS, FASLG, FGF1, FLT1, FOXP3, GCG, GIP, GIT2, HIPK2, HLA-B, HLA-DRB1, HP, HTRA2, IFNG, IFNL3, IGF1, IL15, IL5, IL6, KCNA5, KLRK1, LACRT, MAPK14, MCL1,
MFN1, MFN2, MIR122, MIR34A, NARF, NCR1, NHLRC1, NID2, NOD2, PDGFA, PINK1, PLEC, PMAIP1, POLG, POLR1B, PPARG, PPL, PRDX3, PRKN, PROC, PROS1, RFFL, RNASEL, RRM2, S100A12,
SCGB3A1, SERPINB9, SIRPA, SLC19A1, SLC22A1, SLC22A2, SLC22A6, SLC28A2, SLC28A3, SLC2A1, SLC2A9, SLC47A1, SLCO1B1, SLCO1B3, SOST, SRSF6, SRXN1, TAS1R2, TGFB1, TNFRSF11B, TNFSF10, TNFSF11, TP53, TRA, TXNRD1,
UGT2B10, ULBP3, VCP, VDR, WT1

Gene set: elimination
